Transcription factor: E2F8 (E2F transcription factor 8)
Species: Homo sapiens
Database: ChEA3, ARCHS4 co-expression library
Content: the 300 genes whose expression follows the factor's most closely across public RNA-seq samples

Co-expressed genes (300):
RRM2, FANCI, TMPO, NCAPG, NCAPH, ATAD2, SMC4, EXO1, CCNA2, CDCA5, ZWINT, PCNA, DTL, MCM10, KIF11, FEN1, NCAPG2, KIFC1, TYMS, KIF15, TPX2, CDC6, ARHGAP11A, TICRR, TFDP1,
MCM3, HMGB2, SMC2, PLK4, KIF2C, SPAG5, RAD51AP1, SHCBP1, NUSAP1, RACGAP1, HASPIN, HMMR, FBXO5, HJURP, SKA3, BUB1B, CENPU, MYBL2, KIF23, CDC45, MCM7, MCM4, CDCA8, NCAPD2, STIL,
CDK1, BUB1, MELK, CDC25A, CDCA2, INCENP, POLQ, PRC1, RAD54L, KIF4A, RRM1, E2F2, PAICS, LMNB1, UHRF1, MAD2L1, TCF19, ORC1, UBE2T, ZNF367, TK1, RFC3, CCNF, CHAF1A, TUBA1B,
DSCC1, ABCB10, NSD2, AURKB, DHFR, CKAP2L, TOPBP1, ESPL1, MCM6, CKAP5, BLM, CSE1L, DNA2, DNAJC9, ASPM, PA2G4, NCAPD3, WDHD1, CIP2A, FOXM1, CEP55, NDC80, DEK, VRK1, SMC1A,
PBK, CHEK1, LIG1, SUPT16H, CPOX, GINS2, MCM5, NUF2, PRKDC, DEPDC1, HMGB1, CDCA4, BRCA2, PKMYT1, E2F7, CENPO, NUP153, SSRP1, RUMY3, RAN, H2AZ1, GMNN, ANLN, SPTA1, ANK1,
MTHFD1, MASTL, GINS1, NEIL3, DIAPH3, AURKA, HNRNPU, E2F1, DLGAP5, KIF14, POLA1, HSPD1, NEMP1, HMBS, RUMY4, TTK, USP1, TOP2A, MTFR2, KIF20A, DDX11, TUBB, RUMY1, HNRNPAB, KIF22,
BRCA1, CENPN, WDR76, CLSPN, CKAP2, PLK1, SPTB, ESCO2, GTSE1, TUBG1, BIRC5, CDCA3, TFRC, DHFRP1, POC1A, HELLS, RUMY2, POLE, TACC3, ATAD5, TROAP, TIMELESS, NDC1, CCT6A, CCNB2,
SERBP1, CDCA7, XPO1, ECT2, NOLC1, PCLAF, NUP205, XRCC5, RAD18, KIF20B, RCC1, CCT5, MKI67, SYNCRIP, DDX12P, MCM8, ALYREF, RAD21, HCFC1, IQGAP3, OIP5, KIF24, SGO1, CDC25C, HNRNPF,
RHAG, LRPPRC, TRIP13, RFC4, SAE1, CENPE, LIN9, PRIM1, TTF2, G3BP1, SF3B3, H2AC16, LMNB2, CDC7, H2AX, KIF18B, MGME1, CDT1, CCNB1, DHX9, FAM111B, NUP210, KIF18A, RCC2, CDKN3,
SACK1D, MSH2, TRIM10, KEL, CNOT1, GYPA, DDX21, FANCA, HNRNPA2B1, POLD1, DBF4, LBR, SRSF1, HNRNPD, HEMGN, KPNB1, CENPH, CEP85, H3C2, RECQL4, CBX3, MSH6, CTPS1, NPM1, DLAT,
IPO5, CCNE2, ERCC6L, BAZ1B, CDC20, SPDL1, DARS2, PARPBP, CENPI, LARP1, RFC5, CCT8, MDC1, PHF19, CCNE1, IARS1, ARHGAP19, PARP1, NUP155, ANAPC1, H1-3, TFAM, H2AC17, HDGF, DDIAS,
UBAC1, CKS1B, ILF2, BRIP1, EIF4G1, SRSF10, PSMC3IP, GEN1, PRPF8, CENPM, CENPF, ILF3, DEPDC1B, POLA2, IPO7, LRR1, CDCA7L, ITM2B, RNASEH2A, AHSP, RBBP8, TCP1, BARD1, SUZ12, RAD54B
